Gene set: macromolecule biosynthetic process (GO:0009059)
Species: Drosophila melanogaster
Database: FlyEnrichr library GO Biological Process 2018
Set type: genes annotated to a Gene Ontology biological process

Genes (15):
- Cnx99A (Calnexin 99A)
- fdl (fused lobes)
- pinta (prolonged depolarization afterpotential (PDA) is not apparent)
- EMC3 (ER membrane protein complex subunit 3)
- Xport-A (exit protein of rhodopsin and TRP A)
- alpha-Man-IIb (alpha-Mannosidase class II b)
- santa-maria (scavenger receptor acting in neural tissue and majority of rhodopsin is absent)
- ninaA (neither inactivation nor afterpotential A)
- ninaB (neither inactivation nor afterpotential B)
- ninaD (neither inactivation nor afterpotential D)
- rdhB (retinol dehydrogenase B)
- Hexo1 (Hexosaminidase 1)
- roh (reduction of Rh1)
- PAPLA1 (Phosphatidic Acid Phospholipase A1)
- alpha-Man-IIa (alpha-Mannosidase class II a)
